Phenotype: resistance to chemicals: decreased (tacrolimus hydrate)
Species: Nakaseomyces glabratus CBS 138
Database: Candida Genome Database phenotype annotations
Parent terms: is a resistance to chemicals: decreased

Genes whose perturbation gives this phenotype (2):
- VPH2 (Vph2p): null, haploid, classical genetics PMID:30673768
- SSD1 (mRNA-binding translational repressor SSD1): null, haploid, classical genetics PMID:32825653
